Organism: Homo sapiens
Source: miEAA, miRPathDB Reactome mature

microRNAs (7):
hsa-miR-6760-5p hsa-miR-125b-5p hsa-miR-25-3p hsa-miR-155-3p hsa-miR-5003-5p hsa-miR-125a-5p hsa-miR-130b-3p

microRNA set: TP53 regulates transcription of additional cell cycle genes whose exact role in the p53 pathway remain uncertain
